Organism: Homo sapiens
Source: Harmonizome dataset GeneRIF Biological Term Annotations
Set type: biological term
Association: gene-biological term associations from literature-supported statements describing functions of genes
Measurement: association by literature curation

Genes (24):
- APP (amyloid beta precursor protein)
- APOA1 (apolipoprotein A1)
- ACKR1 (atypical chemokine receptor 1 (Duffy blood group))
- CFH (complement factor H)
- CD59 (CD59 molecule (CD59 blood group))
- VCAM1 (vascular cell adhesion molecule 1)
- CD163 (CD163 molecule)
- HPR (haptoglobin-related protein)
- NOS3 (nitric oxide synthase 3)
- THBS1 (thrombospondin 1)
- FAS (Fas cell surface death receptor)
- PRDX2 (peroxiredoxin 2)
- UGT1A1 (UDP glucuronosyltransferase family 1 member A1)
- HP (haptoglobin)
- VTN (vitronectin)
- ARG1 (arginase 1)
- ITPA (inosine triphosphatase)
- G6PD (glucose-6-phosphate dehydrogenase)
- HAMP (hepcidin antimicrobial peptide)
- UGT1A (UDP glucuronosyltransferase family 1 member A complex locus)
- HK1 (hexokinase 1)
- APOL1 (apolipoprotein L1)
- C3 (complement C3)
- ACP1 (acid phosphatase 1)

Gene set: hemolysis
